Organism: Mus musculus
Source: Alliance of Genome Resources curated wild-type expression
Aspect: anatomical structure

Genes expressed here (2):
- Foxa1 (forkhead box A1): (TS26, immunohistochemistry) PMID:15567715
- Pdlim7 (PDZ and LIM domain 7): (TS26, knock-in reporter) PMID:24278323

Structure: left lung alveolus
Identifier: EMAPA:19182
Parent terms: is a lung alveolus; part of left lung alveolar system
